Organism: Mus musculus
Source: miEAA, GO Annotations indirect mature

microRNAs (6):
- mmu-miR-15a-5p
- mmu-miR-16-5p
- mmu-miR-291a-3p
- mmu-miR-294-5p
- mmu-miR-295-5p
- mmu-miR-7a-5p

microRNA set: positive regulation of cell fate specification (GO:0042660)
